Organism: Caenorhabditis elegans
Source: WormBase phenotype annotations

Genes whose perturbation gives this phenotype (3):
- daf-7 (Dauer larva development regulatory growth factor daf-7): (allele) WBPaper00061941
- daf-2 (Insulin-like receptor subunit beta;Protein kinase domain-containing protein;receptor protein-tyrosine kinase): (allele) WBPaper00061941
- glt-7 (Amino acid transporter): (allele) WBPaper00030901

Further genes annotated to more specific terms (28):
- atp-3 (Oligomycin sensitivity conferral protein)
- daf-16 (Forkhead box protein O)
- daf-25 (Dauer abnormal formation protein 25)
- egl-32
- egl-4 (cGMP-dependent protein kinase;cGMP-dependent protein kinase egl-4)
- grk-2 (G protein-coupled receptor kinase 2)
- heri-1 (Chromo domain-containing protein)
- hyls-1 (Centriolar and ciliogenesis-associated protein hyls-1;Hydrolethalus syndrome protein 1 homolog)
- myrf-1 (Myelin regulatory factor homolog 1, N-terminal)
- nrf-5 (Nose resistant to fluoxetine protein 5)
- nsy-1 (Mitogen-activated protein kinase kinase kinase nsy-1;mitogen-activated protein kinase kinase kinase)
- odr-1 (guanylate cyclase)
- odr-2 (Homolog of Odr-2 (Two);Protein quiver;Protein sleepless)
- odr-3 (Guanine nucleotide-binding protein alpha-17 subunit)
- odr-5
- odr-6
- osm-5 (Intraflagellar transport protein 88 homolog)
- ptc-1 (Protein patched homolog 1;SSD domain-containing protein)
- qua-1 (Protein qua-1)
- R13H8.3 (ncRNA)
- R13H8.4 (ncRNA)
- R13H8.5 (ncRNA)
- R13H8.6
- rgs-3 (RGS domain-containing protein;Regulator of G-protein signaling rgs-3)
- rpi-2 (Protein XRP2)
- vha-6 (V-type proton ATPase 116 kDa subunit a 3)
- wdr-60 (WD Repeat protein)
- Y48G1A.8

Phenotype: isoamyl alcohol chemotaxis variant
Any variation in the directed movement of a worm in response to a specific concentration gradient of isoamyl alcohol. In C. elegans, at specific concentrations, isoamyl alcohol is an attractant.
Identifier: WBPhenotype:0001472
Parent terms: is a AWC odorant chemotaxis variant
Child terms with annotated genes: isoamyl alcohol chemotaxis defective (28)
